retrograde axonal transport
Homo sapiens, Gene Ontology annotations

The directed movement of organelles or molecules along microtubules from the cell periphery toward the cell body in nerve cell axons.

Identifier: GO:0008090
Synonyms: retrograde axon cargo transport
Parent terms: is a axonal transport
Child terms with annotated genes: retrograde axonal transport of mitochondrion (1); retrograde axonal protein transport (2); retrograde neuronal dense core vesicle transport (5)
Aspect: biological process
Evidence codes: IBA biological aspect of ancestor; IEA electronic annotation; IMP mutant phenotype; ISS sequence or structural similarity

Genes annotated directly (8):
- DST (dystonin): involved in, ISS
- DYNC1H1 (dynein cytoplasmic 1 heavy chain 1): involved in, IBA
- HAP1 (huntingtin associated protein 1): involved in, ISS
- MGARP (mitochondria localized glutamic acid rich protein): involved in, ISS
- NEFL (neurofilament light chain): involved in, IMP PMID:15857389
- PAFAH1B1 (platelet activating factor acetylhydrolase 1b regulatory subunit 1): involved in, IBA; ISS PMID:10729324
- SOD1 (superoxide dismutase 1): involved in, IEA; ISS PMID:20510358
- TMEM108 (transmembrane protein 108): involved in, ISS; IBA; IEA

Further genes annotated to more specific terms (8):
- ACTR10 (actin related protein 10)
- DLG2 (discs large MAGUK scaffold protein 2)
- KIF1A (kinesin family member 1A)
- KIF1B (kinesin family member 1B)
- KIF1C (kinesin family member 1C)
- KIF5A (kinesin family member 5A)
- KIF5B (kinesin family member 5B)
- MAP1A (microtubule associated protein 1A)
